Gene set: PMC9203891-Table 2.docx-0-AKT1 AKT1
Species: Homo sapiens
Database: Enrichr library Rummagene kinases
Study: PMC9203891
Set type: gene sets mined from supplementary tables of open-access papers
Resource: https://rummagene.com/

Genes (443):
ABCC2, ABCD1, ABL1, ACOX2, ADA, ADAM9, ADIPOQ, ADNP2, ADPRS, AGAP3, AIF1, AIFM1, AKR1C1, AKR1C2, AKR1C3, AKR1C4, ALAD, ALDH3B1, ALS2, ANGPTL7, ANKRD2, ANKZF1, ANXA1, APEX1, APOA4,
APOD, APOE, APP, APTX, AQP1, AREG, ARG1, ARL6IP5, ARNT, ATF4, ATG7, ATOX1, ATP13A2, ATP2A2, ATP7A, ATRN, AXL, BAD, BAG5, BAK1, BCL2, BECN1, BMAL1, BMP7, BNIP3,
BRF2, BTG1, BTK, CA3, CAMKK2, CAPN2, CASP3, CAT, CBX8, CCL19, CCNA2, CCR7, CCS, CD36, CD38, CDK1, CDK2, CFLAR, CHD6, CHRNA4, CHUK, CLN8, COA8, COL1A1, CPEB2,
CRK, CRYAB, CRYGD, CTNNB1, CYBA, CYBB, CYCS, CYGB, CYP1B1, CYP2E1, DAPK1, DGKK, DHCR24, DHFR, DHFR2, DHRS2, DIABLO, DNM2, DPEP1, DUOX1, DUOX2, DUSP1, ECT2, EDN1, EEF2,
EGFR, EGLN1, EIF2S1, ENDOG, EPAS1, EPX, ERCC1, ERCC2, ERCC3, ERCC6, ERCC6L2, ERCC8, ERO1A, ETFDH, ETS1, ETV5, EZH2, FABP1, FANCC, FANCD2, FBLN5, FBXO7, FBXW7, FER, FGF8,
FKBP1B, FOS, FOSL1, FOXO1, FOXO3, FUT8, FXN, FYN, FZD1, G6PD, GATA4, GCH1, GCLC, GCLM, GGT7, GJB2, GLRX2, GNAO1, GPR37, GPR37L1, GPX1, GPX2, GPX3, GPX4, GPX5,
GPX6, GPX7, GPX8, GSKIP, GSR, GSS, GSTP1, GUCY1B1, HAO1, HBA1, HBA2, HBB, HBD, HDAC2, HDAC6, HGF, HIF1A, HMOX1, HMOX2, HNRNPD, HNRNPM, HP, HPR, HSF1, HSPA1A,
HSPA1B, HSPB1, HTRA2, HYAL1, HYAL2, IDH1, IL10, IL18RAP, IL6, IMPACT, INS, IPCEF1, JAK2, JUN, KCNA5, KCNC2, KDM6B, KEAP1, KLF2, KLF4, KPNA4, KRT1, LANCL1, LCN2, LDHA,
LIAS, LONP1, LPO, LRRK2, MACROH2A1, MAP1LC3A, MAP3K5, MAPK1, MAPK13, MAPK3, MAPK7, MAPK8, MAPK9, MAPKAP1, MAPT, MB, MBL2, MCL1, MCTP1, MDM2, MEAK7, MELK, MET, MGAT3, MGST1,
MICA, MICB, MMP14, MMP2, MMP3, MMP9, MPO, MPV17, MSRA, MSRB2, MSRB3, MT-CO1, MT-ND1, MT-ND3, MT-ND5, MT-ND6, MT3, MTF1, MTR, MYB, NAPRT, NCF1, NCF1B, NCF1C, NCF2,
NCF4, NCOA7, NDUFA12, NDUFA6, NDUFB4, NDUFS2, NDUFS8, NEIL1, NET1, NFE2L1, NFE2L2, NME1-NME2, NME2, NME2P1, NME5, NME8, NOL3, NONO, NOS3, NOX1, NOX4, NQO1, NR4A2, NR4A3, NUDT1,
NUDT15, NUDT2, OGG1, OSER1, OXR1, OXSR1, P4HB, PARK7, PARP1, PAWR, PAX2, PCGF2, PCNA, PDCD10, PDE8A, PDGFD, PDGFRA, PDGFRB, PDK1, PDK2, PDLIM1, PENK, PINK1, PKD2, PLA2R1,
PLEKHA1, PLK3, PML, PNKP, PNPT1, PON2, PPARGC1A, PPARGC1B, PPIF, PPP1R15B, PPP2CB, PPP5C, PRDX1, PRDX2, PRDX3, PRDX4, PRDX5, PRDX6, PRKAA1, PRKAA2, PRKCD, PRKD1, PRKN, PRKRA, PRNP,
PRODH, PRR5L, PSAP, PSEN1, PSIP1, PSMB5, PTGS1, PTGS2, PTK2B, PTPRK, PTPRN, PXDN, PXN, PYCR1, PYCR2, PYROXD1, RACK1, RAD52, RBM11, RBPMS, RELA, REST, RGN, RGS14, RHOB,
RIPK1, RIPK3, RNF112, ROMO1, RPS3, RRM2B, RWDD1, S100A7, S100A7A, S100A7P3, SCARA3, SCGB1A1, SDC1, SELENOK, SELENON, SELENOP, SELENOS, SESN1, SESN2, SESN3, SETX, SFPQ, SGK2, SIGMAR1, SIN3A,
SIRPA, SIRT1, SIRT2, SLC23A2, SLC25A24, SLC7A11, SLC8A1, SMPD3, SNCA, SOD1, SOD2, SOD3, SP1, SRC, SRXN1, STAR, STAT1, STAT6, STAU1, STC2, STK24, STK25, STK26, STOX1, STX2,
STX4, SZT2, TAT, TBC1D24, TLR4, TLR6, TMEM161A, TNF, TNFAIP3, TOR1A, TP53, TP53INP1, TPM1, TPO, TRAF2, TRAP1, TREX1, TRPA1, TRPC6, TRPM2, TSC1, TXN, TXN2, TXNIP, TXNRD1,
TXNRD2, UBE3A, UBQLN1, UCN, UCP1, UCP3, VKORC1L1, VNN1, VRK2, WNT1, WNT16, WRN, XPA, XRCC1, ZC3H12A, ZNF277, ZNF580, ZNF622
